Disease: congenital secretory sodium diarrhea 3
Species: Danio rerio
Database: Alliance of Genome Resources disease annotations
Description: A secretory diarrhea that has material basis in homozygous or compound heterozygous mutation in the SPINT2 gene on chromosome 19q13.
Identifier: DOID:0060781
Synonyms: congenital secretory sodium diarrhea 3, syndromic; congenital secretory sodium diarrhea 3, with or without other congenital anomalies; congenital secretory sodium diarrhoea 3; congenital secretory sodium diarrhoea 3 syndromic; congenital secretory sodium diarrhoea 3 with or without other congenital anomalies; congenital sodium diarrhea
Parent terms: is a secretory diarrhea; is a autosomal recessive disease; is a congenital diarrhea; is a inherited metabolic disorder; is a Multiple Abnormalities
Evidence codes: IEA electronic annotation

Associated genes (1):
- spint2 (serine peptidase inhibitor, Kunitz type, 2): implicated via orthology, IEA based on SPINT2 (Hsa)
